GO term: ABC-type xenobiotic transporter activity
Species: Macaca mulatta
Database: Gene Ontology annotations
Description: Catalysis of the reaction: ATP + H2O + xenobiotic(in) = ADP + phosphate + xenobiotic(out).
Identifier: GO:0008559
Synonyms: ATP-dependent xenobiotic transmembrane transporter activity; xenobiotic transmembrane transporting ATPase activity
Parent terms: is a xenobiotic transmembrane transporter activity; is a ABC-type transporter activity
Aspect: molecular function
Evidence codes: IBA biological aspect of ancestor; IEA electronic annotation; ISS sequence or structural similarity

Genes annotated directly (6):
- ABCC1 (ATP binding cassette subfamily C member 1): enables, IBA; IEA
- ABCC10 (ATP binding cassette subfamily C member 10): enables, IEA; IBA
- ABCC13 (ATP binding cassette subfamily C member 13): enables, IBA
- ABCC2 (ATP binding cassette subfamily C member 2): enables, IBA; IEA
- ABCC3 (ATP binding cassette subfamily C member 3): enables, IEA; IBA
- ABCG2 (ATP binding cassette subfamily G member 2): enables, IEA; ISS

Genes annotated directly: enables, IEA (8):
RALBP1, ABCA3, ABCC4, ABCC5, ABCB11, ABCA8, ABCC11, ABCB5
